Organism: Mus musculus (genes given as human orthologs)
Source: Harmonizome dataset Allen Brain Atlas Adult Mouse Brain Tissue Gene Expression Profiles
Set type: tissue
Association: gene-tissue associations by differential expression of gene across tissues
Measurement: gene expression by in situ hybridization

High expression (84):
- SLC6A2 (solute carrier family 6 member 2)
- MAOA (monoamine oxidase A)
- OVGP1 (oviductal glycoprotein 1)
- CLEC12B (C-type lectin domain family 12 member B)
- DBH (dopamine beta-hydroxylase)
- GJD3 (gap junction protein delta 3)
- S100A9 (S100 calcium binding protein A9)
- MUS81 (MUS81 structure-specific endonuclease subunit)
- SCGB3A1 (secretoglobin family 3A member 1)
- FEN1 (flap structure-specific endonuclease 1)
- NPAS1 (neuronal PAS domain protein 1)
- SPX (spexin hormone)
- SEC23A (SEC23 homolog A, COPII component)
- PPP2R2D (protein phosphatase 2 regulatory subunit Bdelta)
- RAC3 (Rac family small GTPase 3)
- PTGER2 (prostaglandin E receptor 2)
- PPEF1 (protein phosphatase with EF-hand domain 1)
- FGFR1 (fibroblast growth factor receptor 1)
- UGT1A6 (UDP glucuronosyltransferase family 1 member A6)
- EPB41L4A (erythrocyte membrane protein band 4.1 like 4A)
- FIGNL1 (fidgetin like 1)
- OSGIN2 (oxidative stress induced growth inhibitor family member 2)
- VEGFD (vascular endothelial growth factor D)
- EIF4A2 (eukaryotic translation initiation factor 4A2)
- MNX1 (motor neuron and pancreas homeobox 1)
- ATXN10 (ataxin 10)
- METTL4 (methyltransferase 4, N6-adenosine)
- NOX4 (NADPH oxidase 4)
- IHH (Indian hedgehog signaling molecule)
- KIF16B (kinesin family member 16B)
- STBD1 (starch binding domain 1)
- SCRT2 (scratch family transcriptional repressor 2)
- FTO (FTO alpha-ketoglutarate dependent dioxygenase)
- TFF3 (trefoil factor 3)
- CBFB (core-binding factor subunit beta)
- RPS18 (ribosomal protein S18)
- IDI1 (isopentenyl-diphosphate delta isomerase 1)
- SALL1 (spalt like transcription factor 1)
- SAE1 (SUMO1 activating enzyme subunit 1)
- S100A13 (S100 calcium binding protein A13)
- REG3A (regenerating family member 3 alpha)
- HEATR5A (HEAT repeat containing 5A)
- ANKK1 (ankyrin repeat and kinase domain containing 1)
- TTC23L (tetratricopeptide repeat domain 23 like)
- UGT1A4 (UDP glucuronosyltransferase family 1 member A4)
- SNX30 (sorting nexin family member 30)
- PRKAR2A (protein kinase cAMP-dependent type II regulatory subunit alpha)
- METTL16 (methyltransferase 16, RNA N6-adenosine)
- SPSB2 (splA/ryanodine receptor domain and SOCS box containing 2)
- MFNG (MFNG O-fucosylpeptide 3-beta-N-acetylglucosaminyltransferase)
- EEF1E1 (eukaryotic translation elongation factor 1 epsilon 1)
- APOH (apolipoprotein H)
- TGFBR2 (transforming growth factor beta receptor 2)
- DOCK11 (dedicator of cytokinesis 11)
- RRAGA (Ras related GTP binding A)
- SYTL1 (synaptotagmin like 1)
- NAE1 (NEDD8 activating enzyme E1 subunit 1)
- C6orf163 (chromosome 6 open reading frame 163)
- FKBP11 (FKBP prolyl isomerase 11)
- SMAD9 (SMAD family member 9)
- MCAM (melanoma cell adhesion molecule)
- ARMCX6 (armadillo repeat containing X-linked 6)
- PIGN (phosphatidylinositol glycan anchor biosynthesis class N)
- TRAM1 (translocation associated membrane protein 1)
- HCFC1R1 (host cell factor C1 regulator 1)
- CYSRT1 (cysteine rich tail 1)
- TCAIM (T cell activation inhibitor, mitochondrial)
- IGSF5 (immunoglobulin superfamily member 5)
- DRG1 (developmentally regulated GTP binding protein 1)
- TECTA (tectorin alpha)
- NQO2 (N-ribosyldihydronicotinamide:quinone dehydrogenase 2)
- AWAT2 (acyl-CoA wax alcohol acyltransferase 2)
- LRIG3 (leucine rich repeats and immunoglobulin like domains 3)
- KLHL38 (kelch like family member 38)
- BCHE (butyrylcholinesterase)
- TMED10 (transmembrane p24 trafficking protein 10)
- NMNAT1 (nicotinamide nucleotide adenylyltransferase 1)
- ITPKC (inositol-trisphosphate 3-kinase C)
- MRGPRE (MAS related GPR family member E)
- EGFLAM (EGF like, fibronectin type III and laminin G domains)
- RLIM (ring finger protein, LIM domain interacting)
- CACYBP (calcyclin binding protein)
- USP9X (ubiquitin specific peptidase 9 X-linked)
- KCNJ1 (potassium inwardly rectifying channel subfamily J member 1)

Low expression (179):
PTPN7, UNC93A, AP4M1, DTX2, TRIP13, GPR33, WBP2NL, OSBPL1A, LYPD4, DENND10, TEX28, SLC17A4, CRADD, FOXG1, SLC10A1, DEFB116, MMP21, FAM217B, POLQ, MYL12B, HES1, VPS51, RAMP1, SECTM1, PLEK,
P2RY1, LIMK1, BLOC1S3, CASP8AP2, OMD, FBXL7, CLEC4A, C9orf40, USP43, ISLR2, TMEM220, SLA2, CPA3, DYTN, ADRA2B, UGT2B7, TNFSF18, RBM44, ANKRD1, WNT3, CEP112, SNAPC2, C4orf17, RMND5B, ARX,
PCDHB5, OIT3, RHBG, ACVR1C, GPR35, TYRP1, LHX6, HSCB, COP1, CCT6B, TCEAL7, RFX6, TOR4A, OTOA, OR7C1, CDON, OR10P1, SLURP1, IZUMO1R, TNFAIP2, ASCL2, HSD17B14, TBC1D21, A1CF, ZP3,
ABHD12B, FOXL1, CNTLN, CLEC10A, PCSK4, PON3, MFSD2B, SPACA1, UBA1, DLGAP1, CHRNA10, PRSS41, NRTN, PCDHGB6, LRR1, ITGA1, XKR9, GCFC2, NXPE4, RTN4RL1, GNG10, MMP27, CCDC122, VIL1, CTC1,
ENTPD8, UGT3A1, MLIP, CRHR2, CCDC57, CCDC125, WDR17, L3MBTL3, POU5F1, GPRC5A, CST11, WNT10A, ALPK1, CYTIP, ZP2, PCDH8, SLC37A1, PMCH, PRELID2, PBX1, C16orf95, CPA5, TRPM1, SLCO1B3, FAM162B,
COQ8B, SRPK3, MARCHF1, ASF1B, TFPI2, INMT, SLC25A29, PRAP1, CRY2, DIO2, OR9Q1, DPEP2, PRC1, CALCRL, SLC46A2, PM20D2, YDJC, FSCN3, P2RY6, PIGH, KLK10, EGLN1, AGMO, C10orf62, CYSLTR2,
SLC12A1, SPZ1, KISS1, LTF, CYB561D1, EOMES, GPR142, TAS2R10, ACAP2, FJX1, CACTIN, TWIST2, TMPRSS7, SAPCD2, LIG4, TRAF4, ACRV1, DUSP6, GHRHR, NFYA, ZNF648, TNNT2, TMEM54, GDF5, TRIM11,
ATOH8, SLC51B, KRT1, CCDC175

Gene set: lateral part of r1B
